DisGeNET Gene-Disease Associations
Organism: Homo sapiens
Source: Harmonizome
Gene-disease associations sourced from curated repositories, GWAS catalogues, animal models and the scientific literature

## Igd Myeloma
Genes: MYOM2

## Impulse-Ridden Personality
Genes: SLC6A4

## Microvenular Hemangioma
Genes: PGR

## Reactive Lymphocytosis
Genes: RTEL1

## Panniculitis, Nodular Nonsuppurative
Genes: SERPINA1

## C1Q Deficiency
Genes: C1QA, C1QB, C1QC, JAG1, RNPC3

## Childhood Nodular Sclerosis Classic Hodgkin Lymphoma
Genes: RIGI

## Postoperative Biliary Stricture
Genes: LOC101060233, OPN1MW, OPN1MW2

## Complete Duplication Of Distal Phalanx Of The Thumb
Complete duplication of the distal phalanx of the thumb. On x-ray two separate bones appear side to side. (Human Phenotype Ontology, HP_0009606)
Genes: BMPR1B, GDF5, LMBR1

## Congenital Atresia Of Aortic Valve
Genes: NKX2-5

## Mucoepidermoid Breast Carcinoma
Genes: CRTC1, MAML2

## Major Histocompatibility Complex Class Ii Deficiency
Genes: RFX5, RFXANK

## Calcifying Cyst
Genes: CALCA, CALCB

## Laryngospasm, Severe Neonatal Episodic
Genes: SCN4A

## Congenital Encephalopathy
Genes: ADAR, MECP2, TCF4

## Ectopic Pancreas
Genes: KRAS, NEUROG3, SCT, SMAD4

## Bacillus Infection
Genes: TNF

## 1Q41Q42 Microdeletion Syndrome
Genes: DISP1, FBXO28, TLR5, WDR26

## Deficiency Of Maleylacetoacetate Isomerase
Genes: FAH, GSTZ1

## Focal Oral Mucinosis
Genes: S100A1, S100B

## Beta-Galactosidase Deficiency
Genes: CTSA, GALNS, GLB1, IDUA, NEU1, OGA

## Oral Fungal Infection
Genes: STAT3

## Calcification Of Falx Cerebri
The presence of calcium deposition in the falx cerebri. (Human Phenotype Ontology, HP_0005462)
Genes: ABCC6, COL11A1, DDR2, PTCH1, PTCH2, SUFU

## Nf1 Microdeletion Syndrome
Genes: ADAP2, NF1, RNF135, UTP6

## Branchiootorenal Syndrome With Cataract
Genes: EYA1

## Rheumatic Aortic Stenosis
Genes: DOCK6, ENO3, LPA, NPPC, TNF

## Multiple Osteochondroma Of Long Bone
Genes: EXT1, EXT2

## Anterior Wedging Of T12
Genes: BGN

## Platinum-Resistant Urothelial Carcinoma
Genes: CD274

## Abnormality Of The Vertebral Spinous Processes
Genes: CDH11, LBR

